microRNA set: KQ759512.1
Species: Gallus gallus
Database: miEAA, miRBase Chromosomes precursor

microRNAs (2):
gga-mir-122-2, gga-mir-122b-2
